Isolated neonatal sclerosing cholangitis ORPHA:480556
Homo sapiens, Enrichr library Orphanet Augmented 2021

Set type: genes associated with a disease
Resource: http://www.orphadata.org/

Genes (101):
CDH1, AGR2, MYO6, ARFGEF3, SYTL5, OCLN, PLS1, FRAS1, TFF1, TOX3, TTC39A, C11orf52, MARVELD3, SERPINA4, SOWAHB, BCO1, CFAP90, SHANK2, PALM3, VTCN1, CLDN2, MATCAP2, PTPN3, PARD6B, ATP1B1,
SLC7A2, RHPN2, HNF4G, SERPINA6, UGT2B7, CGN, RNF128, FOXA2, BCAM, WWC1, MYO5B, SLC44A3, CHST9, PLEKHH1, GJB1, CFAP43, DNAJC22, MARVELD2, PLEKHA6, MAL2, CXADR, C2orf72, HACD3, FREM2, DNAH5,
CLDN1, RIPK4, AK7, OR7E14P, CAMSAP3, COBL, TM4SF4, CHMP4C, ERBB3, MAT1A, TTC6, EPCAM, FGB, SERPINA5, PLCH1, CDS1, FGA, FARP1, GRB7, KLHDC7A, MYH14, AMBP, ERICH5, KRT8, ELF3,
NPNT, RAB17, KRT19, PAH, PRR15L, DCDC2, KRT18, TSPAN6, KAAG1, TMPRSS2, FOXA1, KIF12, NR1H4, TOM1L1, FLRT3, GPRC5C, GOLT1A, FGG, SHH, CLDN3, HABP2, MYO5C, EPB41L4B, CHDH, HNF1B,
PPP1R9A
